Organism: Homo sapiens
Source: Enrichr library COMPARTMENTS Curated 2025
Set type: proteins located in a subcellular compartment
Resource: https://compartments.jensenlab.org/Search

Genes (10):
CD79A CD79B IGLL1 IGLL5 JCHAIN LIME1 NCR3LG1 PIGR VPREB1 VPREB3

Gene list: IMMUNOGLOBULIN COMPLEX
